Relations of Homo sapiens SSX4 in curated interaction databases, through Pathway Commons

SSX4 interacts with C14orf119 (IntAct/BioGRID) [PMID 32296183]; CDR2 (BioGRID) [PMID 33961781]; FLACC1 (IntAct/BioGRID) [PMID 32296183]; HIF1A (IntAct/BioGRID/HPRD) [PMID 16189514, 21516116, 31515488, 33961781]; HNRNPA1L2 (BioGRID) [PMID 33961781]; LZTR1 (IntAct/BioGRID) [PMID 20211142]; PAX9 (IntAct/BioGRID) [PMID 20211142]; XBP1 (IntAct/BioGRID) [PMID 20211142].